Set: cranial ganglion
Species: Danio rerio
Database: FishEnrichr library Phenotype GeneRIF Predicted zscore
Set type: genes predicted for the term from their co-expression with genes already linked to it

Genes (52):
lft1, cib2, gata3, kcng4b, cxcl12b, myf5, hes1, tmc2a, meox1, otol1a, yap1, dlx5a, tbx2b, msrb3, gfi1aa, atoh1a, fzd7a, ybx1, hey1, aldh1a3, rbm24a, dlx3b, atp2b1a, dlx2a, smo,
six1b, pax2a, slc17a8, bmp2a, cdkn1ca, gata5, kremen1, fgf10a, lfng, gdf6a, s100s, myo6b, itga8, nog1, gsc, ism1, gfi1ab, fgf10b, pcdh18b, pcsk5a, arf1, sox21a, dlx1a, nkx2.7, efnb2b,
wnt5b, tmc1
